microRNA set: transcriptional repressor complex
Species: Homo sapiens
Database: miEAA, miRPathDB GO Cellular component mature

microRNAs (45):
hsa-miR-6753-5p, hsa-miR-3148, hsa-miR-615-3p, hsa-miR-625-5p, hsa-miR-4287, hsa-miR-3908, hsa-miR-7706, hsa-miR-6512-5p, hsa-miR-16-5p, hsa-miR-3162-3p, hsa-miR-15a-5p, hsa-miR-328-3p, hsa-miR-1183, hsa-miR-186-5p, hsa-miR-133b, hsa-miR-92a-3p, hsa-miR-4735-3p, hsa-miR-19b-3p, hsa-miR-19a-3p, hsa-miR-2110, hsa-miR-181a-5p, hsa-let-7b-5p, hsa-miR-34a-3p, hsa-miR-15b-5p, hsa-miR-29c-3p,
hsa-miR-449a, hsa-miR-424-5p, hsa-miR-301b-3p, hsa-miR-18b-5p, hsa-miR-29b-3p, hsa-miR-423-3p, hsa-miR-181c-5p, hsa-miR-4681, hsa-miR-22-3p, hsa-miR-200c-3p, hsa-miR-195-5p, hsa-miR-676-5p, hsa-miR-4752, hsa-miR-4685-3p, hsa-miR-9-5p, hsa-miR-181b-5p, hsa-miR-4668-5p, hsa-miR-93-5p, hsa-miR-652-3p, hsa-miR-3616-3p
